Curated gene-disease associations, Comparative Toxicogenomics Database
Organism: Homo sapiens
Each line gives the genes, then the name.

TGFBR2 (PMID 16885183) -> Hernia, Inguinal
CHRNA7 (PMID 22473653); PCSK5 (PMID 18519639) -> Hernia, Umbilical
THAS (PMID 2139758) -> Hernia, Ventral
NECTIN1 (PMID 10729168); NECTIN2 (PMID 10729168, 11602758, 30319691) -> Herpes Simplex
NECTIN1 (PMID 10932188); SCN8A (PMID 23382806); SCN9A (PMID 23382806) -> Herpesviridae Infections
ZIC3 (OMIM 306955) -> Heterotaxy, visceral, X-linked
ARFGEF2 (OMIM 608097); DCHS1 (PMID 24056717); FAT4 (PMID 24056717) -> Heterotopia, Periventricular, Autosomal Recessive
FLNA (PMID 15668422) -> Heterotopia, Periventricular, Ehlers-Danlos Variant
NCSTN (PMID 20929727); PSEN1 (PMID 20929727); PSENEN (PMID 20929727) -> Hidradenitis suppurativa, familial
UFSP2 (OMIM 142669) -> Hip Dysplasia, Beukes Type
ITGB3 (PMID 17264806) -> Hip Fractures
ECE1 (OMIM 613870) -> Hirschsprung Disease, Cardiac Defects, and Autonomic Dysfunction
POMC (PMID 1324751) -> Hirsutism
HAL (OMIM 235800) -> Histidinemia
CREB1 (OMIM 612160) -> Histiocytoma, Angiomatoid Fibrous
MMP21 (PMID 16984259) -> Histiocytoma, Benign Fibrous
SLC29A3 (PMID 22238637) -> Histiocytosis
SLC29A3 (PMID 20140240) -> Histiocytosis with joint contractures and sensorineural deafness
SLC29A3 (PMID 20140240) -> Histiocytosis, Sinus
HLCS (OMIM 253270) -> Holocarboxylase Synthetase Deficiency
SIX3 (OMIM 157170) -> Holoprosencephaly 2
SHH (OMIM 142945) -> Holoprosencephaly 3
TGIF1 (OMIM 142946) -> Holoprosencephaly 4
ZIC2 (OMIM 609637) -> Holoprosencephaly 5
PTCH1 (OMIM 610828) -> Holoprosencephaly 7
GLI2 (OMIM 610829) -> Holoprosencephaly 9
SALL4 (PMID 30067223); TBX5 (PMID 15735645) -> Holt-Oram syndrome
CNDP1 (PMID 4172777) -> Homocarnosinosis
CBS (OMIM 236200); MTRR (PMID 12555939, 15714522) -> Homocystinuria
MTRR (OMIM 236270) -> Homocystinuria-Megaloblastic Anemia due to Defect in Cobalamin Metabolism, CblE Complementation Type
TERT (PMID 17785587) -> Hoyeraal Hreidarsson syndrome
PRNP (OMIM 603218) -> Huntington Disease-Like 1
JPH3 (OMIM 606438) -> Huntington Disease-Like 2
ANTXR2 (PMID 12973667, 14508707) -> Hyaline Fibromatosis Syndrome
COL2A1 (PMID 11812423); VCAN (OMIM 143200) -> Hyaloideoretinal degeneration of Wagner
HYAL1 (OMIM 601492) -> Hyaluronidase Deficiency
KHDC3L (OMIM 614293); NLRP7 (OMIM 231090) -> Hydatidiform Mole
CFAP43 (OMIM 236690) -> Hydrocephalus, Normal Pressure
L1CAM (PMID 7920659, 7920660) -> Hydrocephalus, X-linked
HYLS1 (OMIM 236680); KIF7 (OMIM 614120) -> Hydrolethalus Syndrome 1
